Organism: Canis lupus familiaris
Source: Gene Ontology annotations
Aspect: cellular component
Evidence codes: IBA biological aspect of ancestor; IEA electronic annotation

Genes annotated directly (7):
- A0A8I3NY98: part of, IEA
- TOMM20: part of, IEA; IBA
- TOMM20L: part of, IEA; IBA
- TOMM40: part of, IBA; IEA
- TOMM6: part of, IEA
- TOMM7: part of, IEA; IBA
- A0A8I3PQT0: part of, IEA

Genes annotated directly: part of, IBA (4):
- A0A8I3S5W1
- LOC100855486 (mitochondrial import receptor subunit TOM22 homolog)
- TOMM22
- TOMM40L

Further genes annotated to more specific terms (3):
MTX3 MTX2 MTX1

GO term: mitochondrial outer membrane translocase complex
A large complex of the mitochondrial outer membrane that mediates transport of proteins into all mitochondrial compartments.
Identifier: GO:0005742
Synonyms: mitochondrion outer membrane translocase complex
Parent terms: is a outer mitochondrial membrane protein complex
Child terms with annotated genes: SAM complex (3); TOM complex (1)
